Organism: Saccharomyces cerevisiae
Source: YeastEnrichr library GO Biological Process 2018
Set type: genes annotated to a Gene Ontology biological process

Genes (11):
- DUN1 (serine/threonine protein kinase DUN1)
- CCR4 (CCR4-NOT core exoribonuclease subunit CCR4)
- MSH6 (mismatch repair ATPase MSH6)
- MRC1 (chromatin-modulating protein MRC1)
- CSM3 (Csm3p)
- CDC16 (anaphase promoting complex subunit CDC16)
- TOF1 (Tof1p)
- MSH2 (mismatch repair ATPase MSH2)
- CHD1 (chromatin-remodeling ATPase CHD1)
- MSH3 (mismatch repair protein MSH3)
- CHK1 (serine/threonine protein kinase CHK1)

Gene list: negative regulation of DNA-dependent DNA replication (GO:2000104)
